Organism: Homo sapiens
Source: Harmonizome dataset DisGeNET Gene-Disease Associations
Set type: disease
Association: gene-disease associations curated from genetic association studies
Measurement: genetic association by data aggregation from genome-wide association and other genetic association studies

Genes (13):
- DLC1 (DLC1 Rho GTPase activating protein)
- HRAS (HRas proto-oncogene, GTPase)
- IL24 (interleukin 24)
- KRAS (KRas proto-oncogene, GTPase)
- MACC1 (MET transcriptional regulator MACC1)
- MET (MET proto-oncogene, receptor tyrosine kinase)
- MMP2 (matrix metallopeptidase 2)
- NARS1 (asparaginyl-tRNA synthetase 1)
- OPA1 (OPA1 mitochondrial dynamin like GTPase)
- SDC2 (syndecan 2)
- SPNS1 (SPNS lysolipid transporter 1, lysophospholipid)
- TIMP1 (TIMP metallopeptidase inhibitor 1)
- TIMP3 (TIMP metallopeptidase inhibitor 3)

Gene list: Advanced Carcinoma
Link: https://www.disgenet.org/browser/0/1/0/C4727070
